GO0030673 axolemma
Rattus norvegicus, miEAA, miRWalk GO mature

microRNAs (3):
rno-miR-150-5p, rno-miR-290, rno-miR-342-3p
